Organism: Schizosaccharomyces pombe
Source: PomBase single-locus phenotype annotations

Genes whose perturbation gives this phenotype (1):
- set2 (histone lysine H3-K36 methyltransferase Set2): set2delta (deletion, Substance quantification) PMID:28903048

Phenotype: decreased cellular dNTP level
A cell phenotype observed in the vegetative growth phase of the life cycle in which the amount of one or more 2'-deoxyribonucleoside triphosphates (dNTPs) measured in a cell is lower than normal.
Identifier: FYPO:0006401
Synonyms: decreased cellular dNTP level during vegetative growth; reduced cellular dNTP level
Parent terms: is a decreased level of substance in cell during vegetative growth
